# PMC6109055-41467 2018 5966 MOESM5 ESM.xlsx-Down SIRT6 1-1-Supplementary Data 2 Transcriptional Profiling Of MAPKi In BRAFV600E Melanoma Cells Downregulated Genes In SIRT6 KO

Organism: Homo sapiens
Source: Enrichr library Rummagene signatures
Set type: gene sets mined from supplementary tables of open-access papers
Resource: https://rummagene.com/

Labelled down (853):
LGALS2, FOXN4, PHGDH, LHFPL3, HOXC8, MMP17, GALC, IFITM2, P3H3, GPRASP2, MCOLN2, NFATC1, DMC1, GATA4, GAS6, S100A1, SYCP2L, TAPBPL, ZC4H2, PLA2G4C, PGM5, PLXNA4, L3MBTL3, ASNS, RGS11,
NHERF2, ABCB1, C1QL1, NCAM1, NRG3, FCHO1, TMEM54, ENOX1, SH3BGRL2, FLT3LG, WWC1, MTARC2, DLG4, JPH1, LRIG1, TNNI3, MYCL, SHISAL1, PAX6, RAMP1, L3MBTL4, NIPAL4, CAND2, SESN2, PTPRH,
ITGAM, CPT1A, NDUFA5, SCFD2, ARX, CRACR2A, C2CD2, CD40, IQGAP2, CPNE7, DKK3, LMO7, NEK3, SLC19A3, AR, VXN, LVRN, DCLK1, P2RX7, OSBP2, LRRC75B, APOBEC3D, ADGRB2, TRPV4, CHAC1,
CNTNAP1, SH2D4A, HOXC11, CADPS2, SLC39A11, SLC47A1, NFATC4, TENM2, TNFSF13B, JCAD, RNF157, NKD1, DNAH10, TSPAN12, SSPN, SMOC1, KCNN1, ABCB4, PLA2G4A, MCUB, IRF5, COL5A3, GPC4, FCGRT, MDGA2,
CEP112, HRH3, SSTR2, APOBEC3B, PPARG, ABCC4, CXCL2, L1CAM, SPON2, RNF180, SMARCD3, S1PR5, AZGP1, NKX2-3, SYNPO, CDC42EP1, NPW, JAM2, SCN5A, BPIFA2, RTN1, SRC, PLIN5, SLC40A1, CLCN4,
JDP2, NDP, GBP1, TAF12, KCNG1, RBMS3, FGF12, TUBA4A, FKBP10, LRRC2, FOLH1B, ARMCX2, PNMA3, ENPP2, FRZB, NOL4L, COL22A1, DPYD, RIN2, FHDC1, TMEM132A, OR5AK2, RAG1, BCL11B, GCNT1,
TRPC3, AGMAT, FBXO27, ADGRA2, RPH3A, PRELP, ARAP3, IAH1, CLEC11A, ARMCX5-GPRASP2, STMN3, STEAP3, MAGEB6B, MACROD2, HLA-DRA, FAM184A, ACSL6, CGREF1, AXIN2, ANKRD49, DOK5, SVEP1, ADGRE2, GBGT1, LINGO2,
SPTBN4, DNASE2B, SLC38A8, GLB1L2, PHF21B, APOD, TMEM106A, HOXD4, RNF43, BLK, CYP26B1, SLC24A4, PLCB1, PWWP2B, H2BC5, CYB561, DMBX1, PGGHG, ZNF521, GALM, SLC2A12, CTNND2, PRDX2, GLRB, CDH26,
TMOD1, HCN1, TBXA2R, PODXL, HOXC10, SLCO5A1, SLC35G2, DPYSL3, SERPING1, PTPRE, EMCN, CKMT1A, RTL8C, GPC3, SPOCK1, MDK, LRRC4, ARHGAP24, PTPN3, NKX2-5, NAALADL2, EFNB3, PROCR, FSTL5, DLK1,
CHSY3, PDZD4, IGFBP5, CCL3L3, DENND6B, TCEA3, GAS2, GDF6, REEP1, PNMA8A, ANGPTL2, PLA2R1, SUSD5, AIF1L, BIN1, ENHO, CAVIN1, DDN, DPY19L2P1, RTBDN, SULT1C2, HPSE, FUT2BP, NT5M, AGT,
LAIR2, LRP4, CITED1, PYGO1, FBXO41, HOXD13, C1QTNF1, ASPHD1, TUBB4A, GDF15, LSAMP, NCCRP1, BST1, KRT79, OLFM2, ZNF239, B4GALNT1, PLCH1, TNFAIP2, FUT2, JAKMIP3, MMP11, CYP19A1, POU5F1B, ANGPTL7,
FAHD2A, CTXND1, ASIC1, CKB, H2AC8, TNNT1, KIAA1755, ATP13A5, RASGRF1, EGFR, EGR3, PYY3, FREM2, GSTM3, CDK15, DIRAS1, CMKLR2, SLC6A13, TGM2, DNAI4, MT2A, TMEM145, ASGR1, SEMA3G, MRO,
CYGB, RETREG1, LDHB, CTCFL, SLC44A5, USPL1, FGF13, ERMN, RIPOR2, CHGB, GRB14, ZFP3, UCHL1, RIMS4, CD74, PTK7, CCDC169, SLC4A11, KLHL6, ENPP3, SALL2, DNALI1, NRTN, SPSB4, TTC28,
ANTXR2, TM4SF1, SLC35D2, TBXAS1, ADAMTS2, LAMA3, CYBRD1, CLYBL, GPSM1, LRRC75A, KCNJ18, CES5A, MTHFD2, PLAC8L1, HSD17B7, CDHR3, MRPS31, NEFH, TM6SF1, FJX1, ADCY2, ELFN2, SHROOM4, FABP7, GABRG3,
FXYD1, BATF3, LRP5, SCN3A, NIPAL2, NXNL1, ADAMTS14, ZNF22, SERPINH1, ZNF296, STK32C, BCAN, ABCG4, SYPL2, SLC4A4, USP2, PLPP7, RELN, ANKRD29, TSPAN5, CRIM1, LPL, SLC29A4, LPAR1, ZIC5,
IL18R1, GBP2, ARHGEF16, THSD7A, PCSK6, SLC1A3, NRXN3, CARD6, NEU4, PTGES, ANKRD33B, CXCL1, KCNH3, CCL3L1, HENMT1, DPYSL5, HTRA1, LRCH2, RAB39B, CASKIN1, NEFL, SPTBN2, CHRNB2, CSPG4, ARHGAP27,
ITM2B, NEURL1B, DPP6, AMMECR1, GPR179, RGMA, KCNJ12, KLHL13, TM6SF2, EHD2, ZHX2, SLC2A8, FST, RPGRIP1, GARIN5A, C1QTNF6, ADGRE5, OCIAD2, SEMA3A, SNCB, RET, AARD, ALDH1L1, DNAI1, LGI3,
SLC47A2, CLMN, LXN, IQSEC2, SYTL5, LEPR, RYR1, NAPEPLD, BEX2, OAS2, MAL, TSPAN7, CERS4, GPRIN3, KCNS1, LFNG, CLGN, LMO2, GLIPR2, PPP4R4, FAS, P2RY2, APOL6, TMEM171, CPLANE1,
CISH, PLCL2, IFITM3, HOXA11, INSYN1, VSTM2L, CTH, SOX2, IL27RA, PALLD, NCAM2, SDK2, ADGRL2, PLPPR4, NPR1, NALCN, HOXD1, MYCLP1, PECAM1, KCNK6, CRIP2, PAK5, PTPRD, MT1X, SLFN11,
ALS2CL, DDR1, GNG2, SERTM2, SLITRK2, FAM171A1, MED12L, ABTB3, CYP2C18, DMKN, COLEC11, BCAM, NALF2, XYLT1, MGAM, GP2, NUP210L, TGFB1I1, DENND11, ADAMTS3, MRC2, PDE4A, RHCG, C2, LYSMD2,
KIRREL2, IL17B, NRARP, EDA, P2RY12, ITIH6, PPP1R16B, BCAT1, LRRC8E, ARMCX1, DCDC2, TMEM26, ZPLD1, SEZ6L2, RTL8A, NTN1, BMP7, ZFHX4, IL4R, MFAP2, RASD2, CLSTN3, BCL3, RADIL, CD164L2,
SRRM3, GALNT3, SCUBE1, CACNA1A, BMERB1, MTCL3, SLC2A4, GDF11, DUSP15, EGR1, SCML4, ADM2, VCAN, SAMD11, HHIPL1, NPR2, FAM171B, NPTXR, STOX1, CRIP1, CASQ1, NUFIP1, F8, ITIH5, CCL18,
ABCD2, SORCS1, HCN2, RAP1GAP, CXCL3, DGAT2, IFIT2, MMP9, BCL11A, ALX4, STEAP2, CYP27A1, ABCA1, DOK4, SPIN4, ETFB, NRROS, COG6, POU5F1, FAHD2B, ASPNAT, SERPINF1, MLKL, APOBEC3H, OLFML2A,
ZNF536, CAMK2A, SMARCA1, TFPI, STAT5A, RASGRP3, MESP1, TNFRSF19, PLXND1, KCNIP3, RAMP2, RTL5, LAMA5, LHX1, NDRG2, FAT2, PTPRZ1, PENK, PRKCB, PLXNA3, PCDH7, CDKL2, LRP3, AP1G2, GSTM2,
RANBP2, ARHGEF25, RBM43, FHL1, MAOA, NOTCH3, ZNF382, MYADM, CFAP58, UNC13A, LNX1, STARD8, LAIR1, CASQ2, NRP1, APOC1, CDH3, HOXA5, THSD1, SQOR, SEL1L3, CYP2J2, PYY, DKK2, CNPY1,
ELOVL4, PHKA1, MR1, ICA1, COL26A1, NKX1-2, OPLAH, PCOLCE2, BMP2, NEGR1, NPPC, SDHAF4, TMTC1, HLA-DRB1, PDGFB, SLCO4C1, B3GNT9, SLC16A2, ZER1, HLA-DRB3, MAGEC2, COPZ2, LINGO1, FRK, ACTRT3,
SHANK3, NT5C1A, ACSBG1, SV2B, NKAIN1, GALNT14, SRGAP3, N4BP3, CDS1, LRCOL1, KDELR3, RAB42, ZIC2, BID, TP53I11, SLC4A3, ADGRB3, FXYD3, CACHD1, ABLIM1, KLF5, TFF3, SLC26A7, SYNE3, AEBP1,
GMPR, PDLIM1, B3GNT3, RHBDL3, TIAM1, FOXP2, FOXO1, OLIG2, CTSK, CACNA1C, SLC6A12, H2AC4, SYT12, KCNMA1, TPK1, ZP3, ADAMTS7, CELF4, APOBEC3G, CACNA1D, SDC1, IL2RB, LOX, CCL3, DDR2,
TMEM255B, SHANK1, PGAP4, CHRD, TRANK1, ATP1A3, TCERG1L, TMEM47, POLN, SLC26A4, SLFN13, GPR158, RIMS2, LTBP1, C1R, DLX5, TOX3, DPY19L2, MLC1, ANO4, RTL8B, GNE, PHF11, TWIST2, HDX,
NELL2, CX3CL1, EPHB2, FAAH, XKR5, DNAJC22, DSG2, CMTM8, SPEF2, XPNPEP3, HLA-DRB5, ASS1, SLC35F2, DPY19L2P2, TNFRSF25, UBA7, ATP2A3, DHDH, B4GALNT3, ABAT, IGF2BP1, ADAM11, ARHGEF4, CKMT1B, PLA2G7,
SLC9A9, PRKCA, EGFL7, CDHR1, SYT3, DNM1, SV2A, GBP3, ISM1, XKR8, ATF3, MRAP2, ARHGEF6, KIAA0040, GPAT2, MAGEB6, RTN4RL1, TMEM150C, FKBP1B, NKX2-2, HOXA10, SEPTIN3, TUB, PKDCC, LPAR2,
RXRG, GNG4, GRK3, ARHGAP23, FNDC4, HTR2C, IFNLR1, BEX1, PIK3AP1, DUSP9, PREX1, SFMBT2, BBOF1, CXCR4, NOS3, MTURN, VAMP8, LMTK3, SDC2, CYP24A1, CHRDL1, SLC22A5, CHRNG, NKX2-8, CPT1C,
HMGB1, FOLH1, COL27A1, SCN1B, ACTN2, RAB3D, TLE2, SLC24A3, ECHDC2, SELENOM, CHST9, TSPAN15, KCP, IGFBP6, KCNJ14, AFF2, COL6A1, CDH1, FBLN5, MYL9, CYSLTR2, TMEM178B, PALD1, PDK4, SEMA3C,
LRRC32, SMIM3, TMEM151A, ZFAND4, PKDREJ, FUT1, GALNT12, OR5AK3P, ADAM19, CALCR, LIMD2, HOXB13, ADA, HLA-DRB4, TNFRSF1B, ADGRV1, RARRES1, APOBEC3F, DTX3, PDLIM4, HOOK1, FBXO17, SLC22A17, ART3, HOXA7,
POU3F3, ARMCX4, SLC10A4

Study: PMC6109055
